microRNA set: GO0042826 histone deacetylase binding
Species: Rattus norvegicus
Database: miEAA, miRWalk GO mature

microRNAs (3):
- rno-miR-1-3p
- rno-miR-145-5p
- rno-miR-9a-5p
